Mfsd11 (major facilitator superfamily domain containing 11) (part 2 of 4)
Mus musculus, TFLink, small- and large-scale evidence

Targets, continued:
Wipi1, Ttc32, Dhfr, Wif1, Tmem140, Pip4k2b, Ubn1, Fermt2, Rars2, Ppp1r12a, Mlxip, Rpl26, Vps4a, Syn3, Asl, P2rx4, Rgs16, Per1, H2ac18, Amdhd1, Il1rl2, Kpnb1, Lsm2, Ift25, Fgf20,
Mbp, Ttc12, Dnaja1, Gsta4, Aire, Chrne, Igdcc4, Dnm3, Klhl13, Dtx3l, Txndc17, Hcfc1, Mier3, Tbx18, Mdm4, Siglecg, Endod1, Rdh10, Grid2, Chst5, Vars1, Kcnab3, Kpna4, Jade3, Polr2k,
Thbs4, Iqck, Fgf12, Hars1, Slc7a10, Cntnap1, Wdr38, Sfrp2, Lmo4, Mrps7, Rplp1, Sppl2b, Lrsam1, Arhgef6, Slc5a6, Clk1, Otulin, Pde4a, Nr1d2, Fbxo11, Pus3, Zfp661, Gstm6, Mdk, Lrrc57,
Ly9, Dmgdh, Plcg2, Slc26a5, Ccn3, Angptl4, Galnt13, Fam78a, Hscb, Ube2v1, Gamt, Ppp2cb, Ankrd13a, Nup107, Cul3, Faxc, Crhr1, Ankrd35, Hspa1a, Crlf1, Hpse, Pfkfb4, Rfx3, Nup54, Dlx5,
Limch1, Prodh2, Mtln, Relch, Daam2, Ireb2, Fam222b, Dvl2, Midn, Prdm15, Sppl3, Nav3, Bend4, Sar1b, Tob2, Magt1, Actn2, Fam167a, G3bp2, Rapgef6, Mmp9, Dck, Mfap3, Ahi1, Sec14l2,
Tmem132b, Hbq1b, Eaf1, Smarcc2, Phf21b, Tubgcp3, Wdr25, Tnks, U2af2, Sgo1, Nefh, Fgl2, Cramp1, Gdpd1, Esrp2, Grin2d, Mief1, Ccdc134, Lypla1, Tspyl1, Decr2, B4galt6, Bend5, Dnmt1, Gm10717,
Klhl21, Flt1, Pcp4, Fanci, Ap2b1, Tmem8b, 9430015G10Rik, Capn10, Plpp5, Hnrnpul2, Tbrg4, Gcc2, Taco1, Rnf168, Tmed10, Cripto, Golga2, Tstd1, Psmb2, Atr, Ccdc93, Zfp287, Ttc19, Mro, Mttp,
Zfp426, Zdhhc2, Cenpp, Mxd1, Ndufaf5, Wrn, Sertm1, Tjp2, Tfdp2, Mapk1ip1, Abat, Yae1d1, Rnf182, Bpnt2, Gba2, Spry1, Brsk1, Lbhd2, Abcb1a, Nalf2, Syne1, Lhx9, Atp2c1, Guk1, Batf3,
Gjd3, Sh3yl1, Dbil5, Washc3, Strn4, Phf14, Shcbp1l, Myo5a, Gstt2, Irak1, Aebp1, Elfn1, Fcmr, Ube2k, Trp53inp1, Zfpl1, Usf3, Cpsf7, Fam133b, Dyrk1a, Vapb, Lrba, Ppt2, Rabif, Gsx2,
Zfp423, H60b, Ccdc158, Sox6, S100a6, Paxbp1, Ntn3, Nr2c1, Marchf3, Zfp26, Pknox1, Arfgap3, Tanc1, Gadd45b, Nudt19, Artn, Pced1b, Rpl3, Foxr2, Dclre1c, Cyb5b, Gata3os, Rps11, Klf4, Hrh1,
Tor1b, Rabl6, Emc4, Cntd1, Vdr, Kcnj12, Cdkn2aip, Stk16, Srsf9, Stk32c, Rptor, Gm9955, Myo5b, Slc33a1, Sf3a2, Slc29a4, Gcdh, Atp11a, Lims1, Npr2, Mpdz, Tsc1, Id4, Hdgfl2, Fads1,
Zfp217, Tmem168, Ost4, Ndufs7, Ptk7, Lrat, Hba-x, Tax1bp3, Mrpl18, Ripk2, Tbpl1, Rasl11a, Neurod2, Pde3b, Catspere2, Sp4, Flot2, Psmd11, Rbm24, Tmem87a, Dll4, Zfp846, Chd1, Camk2b, Bin2,
Mrps28, Nup50, Zfp668, Doc2g, Gss, Elp2, Spata3, Cmklr1, Sir2l1, Prelid3a, Cacna1h, Commd6, Sh3bp4, Nrros, Crbn, Atp8b4, Arpc1a, Lcmt1, Nid2, Lif, Fmn1, Gm14393, Sema3a, Zfp46, Wdr12,
Inpp1, Gm3164, Golga4, Ap1g2, Ppip5k1, Dohh, Sirt3, Hspa4, Mtf2, Zfp422, Hspa14, Smpd3, Dgkz, Dnaaf6, Fancm, Psmc6, Syt9, Mtcl3, Pold1, Zhx2, Tmod1, Rprd1b, Crygc, Arhgef4, Barhl1,
Skil, Ipo13, Tnfrsf1a, Prdm4, Polr2h, Mapda, Iqsec1, Atp5mc2, Triobp, Ttll11, Emilin3, Rps14, Zdhhc20, Cbr3, Rbms2, Fam98c, Spint2, Hipk2, Adora1, Ilkap, Wdr24, Nr4a3, Esr2, Polr2b, Tshr,
Pomt1, Vcp, Lsm6, Hsd17b1, Usp37, Os9, Cttnbp2nl, Il1r2, Kcp, Dusp10, Gm10308, Cd34, Ube2e2, Med12l, Zfp385c, Mms19, Emc8, Gtpbp10, Man1a2, Ghitm, Fntb, Napb, Gimap9, Hs3st6, Fmnl1,
Pias1, Slc1a3, Slf2, Rps9, Clp1, Rab3a, Gm10801, Rasl10b, Ccnl2, Ubap1, Senp2, Fzd6, Iqgap1, Dynlt4, Arsb, Rab27a, Adgrb1, Tmem44, Pet100, Lhfpl5, Cyp26c1, Sorbs2, Nedd9, Arrb2, Papss1,
Grem1, Xpnpep3, Rhot2, Atp1b3, Epha4, Gpd1l, Zfp637, Tomm70a, Ntsr1, Eif3g, Rpsa, Otx1, Zfp942, Wwc2, Mall, Ints6, Wdr41, Trim7, Klhl28, Kif17, Llgl1, Ppm1l, Robo1, Jakmip1, Dkc1,
Nefm, Pip4p2, B3gnt2, Top3a, Kit, Rps25, Zc3h12c, Cd164l2, Fstl5, Sh3bp2, Foxf1, H3-3a, Tmem248, Ogdhl, Efr3b, Pea15a, Vcf1, Dmtn, H3c1, Ogfod3, Ypel1, Prdm5, Dtx4, Arrdc1, Nudt5,
Phykpl, Pam, D330020A13Rik, Tlcd3a, Dennd10, Catip, Cav1, Fkbp7, Fbxo30, Eid1, Ikzf4, Samtor, Trim59, Rph3al, 2610042L04Rik, Rnf215, Stx17, Slk, Ccdc88a, Rps20, Ndufv1, Bclaf3, Dalrd3, Prr33, Tmem132c,
Myo10, Dctn5, Mtrf1l, Nr3c2, Dera, Ubxn8, Ube3a, Sntb2, Ppp5c, St13, Mast1, Plekhf1, Eif2b3, Sun1, Cacna1d, Micu2, Chek2, Rad51b, Mixl1, Gpat2, Cirbp, Acer2, Ykt6, Dtwd2, Rufy3,
Pbx2, Pex10, Gjb5, Pfkp, Cul9, Dach1, Ylpm1, Brinp1, Bola3, Llgl2, Mtpap, Cplane1, Ube2ql1, Ncapg, Bcl7b, Gm27021, Gm38392, Yeats4, Rpl29, Aqp6, Cnnm1, Ccdc150, Ostc, Mrpl33, Fancg,
Dvl1, Gns, Ryr3, Matr3, Tars3, AW554918, Tnfrsf8, Psat1, Plbd1, Lyn, Sstr4, Zfp598, Cnnm2, Vav2, Prim1, Twist1, Pask, Fabp5, Ass1, Nkd2, Dusp2, Cep104, Lefty1, Vrtn, Nsmce3,
Ccdc86, Lzts3, Bpi, Emilin2, Pimreg, Arfrp1, Ncbp3, Atp6v0a1, Ints1, Mkrn2, A230052G05Rik, Ppp1r1a, Paqr5, Cdk19, Chit1, Ppia, Donson, Rfng, Hoxa6, Ascl5, Evc, Pofut1, Cystm1, Cx3cl1, Twf2,
Ccdc14, Vhl, Ndrg2, Hmgxb3, Nfatc4, Rif1, Slc25a33, Gm29427, Tmem25, Mplkip, Shisa2, Polr3k, Kcnj5, Cox18, Gm3625, Rassf8, Ripply1, Fhip2a, Tube1, Mob2, Gjb6, Lpar1, Plxnb3, Atp5f1e, Riok3,
Ptprs, Cpa2, Adam10, Elac1, Ccna1, Ptf1a, Imp4, Sv2c, Rassf1, Rtkn, Pdlim4, Ect2l, Vdac2, Thnsl1, Dlst, Nfkbia, Fdx2, Gm29609, Ptger3, Wdr90, Mgat1, Mtx1, Eef2kmt, Ubtd1, Tcam1,
Kansl1, Gopc, Rasgrf1, Ccdc126, Atg101, Dcaf10, Rac3, Sgtb, Smad5, Ccne2, Nufip2, Rbm20, Ppp6r1, Bcam, Oprm1, Hhip, Atp6v1c1, Ormdl1, Aim2, Zfp92, Sumo2, Ier5l, Gm21992, Slx4ip, Acbd5,
Gm7276, Gm10718, Slc24a2, Spns1, Tsga10, Wdcp, Tspo, Slx4, Polr3gl, Lrrc14, Cfap410, Olfml2a, Col4a2, Gm37240, Cdnf, Hpn, Orai1, Cers5, Sox30, Hspbp1, Ndst3, Prkci, Mov10l1, Septin5, Trpv5,
Zfp213, Chd6, Atad5, Slc25a20, Atp6v1a, Crnkl1, Pdia4, Trim46, Nt5e, Trim67, Kcnh1, Impdh1, L3mbtl3, Gsto2, Pcsk2, Vti1b, Isl2, Zbtb5, Ctsl, Retreg3, Cuedc2, Zswim4, Haus6, Rexo5, Akirin2,
Maco1, Insig1, H1f3, Sulf1, Herc1, Zfp182, B4galt4, Insr, Slbp, Pdzrn3, Coq10b, Metrn, Ppp1r3e, Zfp949, Spata7, Ndufb6, Deup1, Cip2a, Ppp1r10, Lrch4, Ric1, Rab30, Exosc7, Washc1, Bcl3,
Kbtbd6, Cyp24a1, Svep1, Arhgap20, Ostm1, Zic5, Ero1b, Prdm1, Rad54l2, Map9, Tdrd9, Morc3, Tbcb, Itsn1, Dsn1, Epc2, Tnfrsf11a, Cep76, Abca17, 2310061I04Rik, Icam1, Spryd7, Setd3, 2310009B15Rik, B3galt1,
Blvrb, Prpf8, Slfn9, Atp6v1g2, Tasp1, Sgpl1, Flot1, 4930553M12Rik, Eya2, Rnpepl1, Sacs, Polg2, Cul2, Slc46a2, Ptprj, Thoc3, Itga3, Hps6, Map3k8, Srsf3, Ndufv3, Nit2, Ankrd26, Gramd1b, Igfbp4,
Fosl1, Pdcd7, Trmt2a, Ccnk, Ptprt, Stbd1, Pole4, Tmem271rt, Skap2, Zcchc14, Tafa2, Osr1, Noa1, Eif4ebp2, Ift74, Commd5, Nol7, Edc4, Pdlim5, Corin, Msc, Rnaseh2a, Ndor1, Dppa3, Hepacam2,
Cep164, Phox2b, Syne2, Tet1, Zfhx2, Tgfbr2, Foxc1, Cdk4, Krtcap2, Tbkbp1, Atxn7l3b, 2810408A11Rik, Cog7, Zfyve26, Dok4, Nqo2, Lpin1, Spindoc, Agfg1, H2-Q7, Muc17, Gtf2e2, Rnf220, Bod1l, Kctd7,
Neto1, Adap2, Speer4f1, Abcc10, Dctn6, Cacng2, Ptpn3, Zcrb1, Hsp90ab1, Traf5, Rab11fip2, Slc13a5, Yif1b, Cyria, 1600014C23Rik, Jam2, Tmem35b, Thsd4, Kcnt1, C9, Tti2, Actl6a, Klhl11, Cog3, Dusp15,
Tcp11l2, Klf13, Lman2, Rmdn1, Apc, Klf5, Gpr20, Rest, Prom2, Slc60a1, Oplah, Dpf1, Cdh15, Jakmip3, Ggnbp1, Spats2, Kmt5b, Tbck, Arhgap33, Zcwpw1, Tnfrsf13b, Gm12830, Clcn4, Gm20708, Zbtb18,
Pnisr, Jup, Rai2, Resp18, Cpsf4, Espn, Ndufa11, Il22ra1, Dcdc2c, Sms, Otud6b, L3mbtl1, Parp8, Celf4, Thbd, Slc9a8, Ccdc6, Nrdc, Nsmf, Amer3, Kdm4c, Map4k5, Cep112, Pltp, Snap29,
Akap1, Cox20, Vps8, Gm3411, Eif2d, Ociad1, Gpr160, Lmf1, Ch25h, Rxfp3, Pnpla1, Sirt1, Gtpbp6, Epha3, Cyp21a1, 4930524J08Rik, Padi2, Kctd21, Rwdd3, BC025920, Acox3, Cpeb2, Slc35b4, Osbpl9, Rbl2,
Agpat1, Hs3st1, Gdf15, Serp2, Nit1, Adamts1, Slc13a4, Wbp2nl, Galnt6, Fbxw4, Crim1, Thnsl2, Lhx5, Tor4a, Heatr1, Pdzd9, Zranb3, Ercc5, Avpr1a, Cntnap2, Nbr1, Stox1, Cpne3, Deptor, Saysd1,
Ufsp2, Tamm41, Fxyd5, Pkn2, Sgcd, Med6, Lamtor4, Xylt2, Ppm1b, Fignl1, Astn2, Cacna1e, Mtif3, Nlk, Phlpp2, Tnfrsf12a, Chrm3, Picalm, Fbxw7, Vezf1, Ppp1r9a, Slc22a23, Snx5, Rab3gap1, Ubap2l,
Atp6v1h, Micos10, Hps4, Nrarp, Nop58, Cracr2b, Gosr2, Fgf11, Casp8ap2, Nexn, Sgk3, Adamts5, Coasy, Cxcl12, Rbmxl1, B4galnt3, Mad2l2, Tdp2, Aagab, Cbx5, Hmmr, Acp7, Cnot1, Sox13, Slco5a1,
Nol6, Shisal2a, Cnp, H1f1, Vat1l, Nr2f6, Ovch2, Ints10, Ubr1, Pcdhga9, Prpsap1, Phax, Atf4, Pitpna, Ndnf, Nifk, Cyrib, Acy1, Cdx2, Uck2, Mettl23, Atox1, App, Eef2k, Adrb2,
Hoxc6, Larp6, Fnta, Tln2, Wdr45b, Nrbp1, Pik3r1, Slc37a2, Tbx15, Sun3, Smyd2, Kif5a, Hcfc2, Ripk4, Adam17, Ccdc62, Clic4, Nsfl1c, Abcc8, Tmem74b, Pes1, Opcml, Smim29, Dguok, Ciao2b,
Rragc, Adi1, Dnajc16, Mapre1, Zik1, Arhgap27, Sec22c, Spred2, Eif3a, Wrap73, Mapk8, Perp, Grina, Pex13, Ablim1, Rgs10, Nrip3, Unc45b, Stard3, Abraxas2, Gm11168, Aldh18a1, St8sia5, Slc39a9, C2cd4a,
Sbf2, Wdfy2, Tril, Ttc21b, Vps13c, Fndc4, Dusp16, Cep131, Spop, Scaf8, Cd14, Ntaq1, Bclaf1, Fscn1, A730071L15Rik, Prpf40b, Ecel1, Rnf157, Palm3, Kdm1b, Hoxa9, Snx2, Akt1s1, Zfp40, Rassf7,
Nsg1, Thtpa, Map4k2, Ppp1cc, Gng2, Spag9, Ltbp4, Cry2, Cish, Usp48, Adgb, Zc3hav1, Gfer, Ptov1, Hdhd5, Elk3, Arid2, Umad1, Stk35, D130043K22Rik, Gm2897, Ppp1r12c, Plag1, Hmgb1, Zdhhc14,
Kcnma1, Ube2r2, Rflna, Mark3, Ccsap, Egln1, Cdk18, She, Dpysl3, Mlst8, Uqcc2, Cfap206, Tekt1, Necab1, Casc3, Tnfrsf23, Drd5, Lima1, Ddn, Nptxr, Spag4, Srsf7, Nup85, Hoxc4, Nop9,
Pkn3, Atf7, Igdcc3, Fam162a, Mybpc2, Ralgps1, Ccnb1, Dcaf5, Arhgap42, Nebl, Rpl18a, Arg2, Polr2l, Appl1, Wdr47, Dhrs7b, Fgfbp3, Lrp8, Ascc3, Uvrag, Spa17, Utp3, Tmem107, Ak5, Prkar1b,
Esam, Sh2d5, Nutf2, Atp5mc1, Cdk15, Zfp386, Wnt16, Otud1, Hdlbp, Rab3gap2, B9d2, Fndc3b, Extl1, Lyzl6, Kbtbd11, Pip4k2a, En1, Deaf1, Tmem42, Hif1a, Ssb, Zfp532, Haspin, Zfp935, Ctsh,
Ankrd16, Ndufv2, Arb2a, Copg2, Fam220a, Wnt4, Ndrg3, Exoc3, Asb3, Oard1, Nhej1, Gm5089, Pfn2, Esco1, Tars1, Knl1, Capn15, Rngtt, Irx1, Prtn3, Lamtor5, Phldb1, Usp21, Arl16, Spint1,
Rtn2, Zmynd15, Spg11, Ncan, Erbb3, Plekhj1, Zbtb47, Pwwp2a, Pecr, Adap1, Zdhhc21, Mpc1, Tmem63b, Atp5po, Slc30a6, Slc6a5, Mbd3, Brdt, Sema4b, Tmem109, Mgll, Ark2c, Ms4a19, Neu3, Polr1a,
Tkt, Gm44503, Rhbdd2, Lman1, Kcnt2, Drp2, Chrnb4, Gscdt, Map3k2, Rcor3, Ccdc170, Lamc2, Pald1, Zfp518b, Ciapin1, Tctn3, Gm3604, Grhl2, Flt4, Pxdc1, Impa2, Nat8l, Pkib, Bend3, Tigd2,
Ccdc122, Atp1a1, Ano7, Nr4a1, Rbm25, Cenpn, Plekha4, Zfp606, Nemf, Dusp3, Zswim6, Tmem229b, Colgalt1, Phgdh, Dnajb2, Naca, Zbtb32, Etfrf1, Tsnaxip1, Macf1, Zbtb40, Zdhhc17, Cep57, Faf1, Mtx2,
Vmac, Rab13, Ldlr, Trim24, Mib1, Trim25, Thumpd3, Taf6l, Fam131b, Fbxw11, Zfp91, Bcl7c, Tbcc, Gdap2, Ogfod2, Slc16a9, Lrwd1, Cdkl2, Abcf2, Hpgds, Cdkn2a, Zfp521, Nrbf2, Ankrd33b, Flnc,
Ppp1r7, Rer1, Dynll2, Ppp1r3c, Adam15, Zfp947, Enc1, Tfdp1, Noc3l, Ppcs, Atp8b3, Epn1, Taok2, Tmem223, Vstm2l, Magi3, Snx3, Chmp1b2, Gatad2b, Atp5f1c, Ints12, Styxl1, Kank1, 4930544D05Rik, Rps2,
Aak1, Cox6b1, Wdr74, Snx1, Tmem158, Pappa, Mrs2, Stx11, Smu1, Ephx4, Slc37a3, Cnksr2, Rtn4r, Fgd1, Aff1, Gstk1, Suv39h2, Itga8, Pcmtd1, Abca3, Fem1al, Kcnk15, Wipf3, Dnase1l1, Zbtb4,
Vamp1, Ccdc184, Cdca2, Btbd10, Plau, Pigb, Pou4f3, Rnf44, Bahd1, Zbtb10, Tmem97, Senp5, Zfp800, Cyp20a1, Tacstd2, Cacnb4, Adcy4, Impdh2, Epha2, Haus5, Ctxnd1, Dnmt3l, Mageb16, Rgs8, Atf6,
Acss1, Trim34b, Rbpjl, Nlgn1, Tmod3, Ccdc112, Camk4, Prrx1, Abhd4, Eri2, St8sia2, Tfb1m, Tardbp, Pdf, Wdtc1, Spock1, Fosl2, Il3ra, Tgfbi, Elac2, Cmip, H2-Eb1, Sypl2, Rnf212, Plxnd1,
Cnn3, Prkag3, Daxx, Nt5c3, Rfxap, Apobec4, Cep120, Lins1, Smchd1, Snx30, Becn1, Borcs8, Eno4, Cyp2u1, Ppp2r3d, Zfp746, Dlgap4, Kcnmb4, H2ac6, Zfp787, Rufy1, Aco2, Ankib1, P4ha2, Impact,
Atic, Smpd1, Zup1, Mrpl10, Ccnl1, Izumo1, Tfcp2, Igf2, Tram2, Ccnh, Lrrk1, Phlda3, Myh7b, Pmpcb, Phactr3, Thrap3, Ctnnd1, Slc11a1, Crtac1, Nucleolin, Robo3, Aimp2, Mymx, Mei1, Trmt9b,
Mto1, Ints9, Myl12b, Flt3l, Crhbp, Ccpg1, Cgas, Yjefn3, Itprip, Ankrd63, Arl6ip4, Xpo1, Atosa, Srpk1, Btrc, Rab2b, Ttc33, Celf2, Slc16a13, Adgra2, Pde8b, Cd79a, Chd9, C1ql4, Mphosph10,
Uqcrc1, Ctr9, Cox6b2, Rab36, Trip13, Phlda1, Plcxd3, Rpl41, Wipi2, Tinf2, Wdr93, Ankrd10, Szrd1, Pwwp3b, Gcnt2, Selenoo, Smyd3, Tdrd12, Fbn1, Pik3ca, Slc2a3, 1810049J17Rik, Fibcd1, Tex14, Pusl1,
Ppp1r3f, Ccl25, Inf2, Hoxb8, Tead3, Gm49486, Pif1, Foxk2, Kcnip3, Ntng2, Tgfb3, Thpo, Serpinh1, Ccdc117, Abca4, Meioc, Rhobtb2, Mxd3, Itgav, Wnt8a, Khsrp, Cnot2, Recql5, Abhd18, Ift56,
Tnfrsf1b, Mis18a, Psmd3, Inpp5k, Boc, Marchf9, Ndel1, Camkk2, 9030612E09Rik, Slc4a4, Cct4, Rprd1a, Fbxl3, Prpf4, Cdhr1, Ahdc1, St3gal5, Pcmtd2, Pcdha11, Apela, Smg6, Tmem178b, Nr6a1, Xrcc2, Lrrc7,
Uhmk1, Cab39l, Nr1d1, Cxcl14, Pou5f1, Celsr3, Scfd1, Kif1a, Klhl20, Isyna1, Purg, Satb1, Pcgf2, Slc24a4, Ndufs3, Mblac2, Unc119b, Arf6, Cd24a, Sh3kbp1, Cct3, Mvb12b, Grb2, Ap2s1, Prdx2,
Gga1, Fra10ac1, Tfpi, Dnajb11, Aplp2, Mks1, Nr2c2ap, Mlec, Gfpt1, Lat2, Cdk2, 4930408O17Rik, Pigp, Cdc42bpa, Med19, Sart1, Adamts18, Prmt3, Vipr1, Gskip, Nfkbiz, Tbl1x, Rasgef1b, Mcoln1, Glmp,
Ppp2r2d, S100pbp, Krtcap3, Kif18b, Myo15a, Lhx4, Foxa1, Atp9a, Taf7l, Arap1, Coro6, Msantd2, Mrps15, Tmeff2, Kbtbd7, Cenpc1, Pax5, Slc35e1, Zfp51, Yme1l1, Synj2, Bhlhe40, Samd12, Cldn7, Cldn19,
Piwil2, Mrpl43, Hmgn3, Myo6, Notum, Etnk1, Ccdc69, Kcna1, Tcp11l1, Mcam, Rapgef2, Slc16a6, Cspp1, Slmap, Lrp3, Wnt2, Efnb3, Sos1, Hacd1, Des, Harbi1, Spc24, Ppp1r12b, Minpp1, Relt,
Usp34, Tma7, Tmem33, Gcnt4, H2-T23, Caml, Banf1, Uqcc4, Npy1r, Hoxb13, Fhit, Macir, Vps29, Edaradd, Ccr9, Tpm1, Bltp3b, Fbxo22, Foxn4, Tmsb4x, Med16, Acp5, Uqcc6, Cnih3, Rbfox2,
Eprs1, Tbccd1, Prkrip1, Prdm14, N4bp2l2, Tmem200c, Cdyl2, Zmym5, Faim, Tmem117, Trp53bp1, Zic3, Ccnjl, Prrx2, Fhl4, Gpsm1, Kcnh4, Apba1, Snca, Jkamp, Fam53c, Prx, Sdha, Clic1, Rgp1,
Kmt2d, Lrrtm1, Cpsf1, Syp, Gpr137b, Sgk1, Kcna2, Sox14, Cep95, Prr19, Lrrc47, Atxn1l, Inafm1, Ccdc30, Cacna1c, Ccdc17, Ipo9, Tmem184c, Ephx2, Cd46, Tdrp, Pten, Als2cl, Ftsj1, Ppib,
Dlg5, Scpep1, Neurl1a, Ssbp2, Tada2b, Kcnk10, Cox6c, Osmr, Wdfy3, Usp20, Arrdc2, Ap5z1, Spef2, Hmgxb4, Polk, Heg1, Cab39, Rras, Snrpb2, Slit1, Robo4, Ube3c, Tbx22, Gabrd, Pkm,
Rax, Nup93, Cxadr, Dnajc6, Fhod1, Ndrg4, Col12a1, Nbn, Dhcr24, Mvk, Diaph2, Cops5, Pigt, Npy5r, Prss41, Dmxl2, Ndufa8, Btf3l4, Dclre1b, Tmem54, Atg4c, Grn, H2-K1, Mrps11, Hmgcs1,
Slco3a1, Ythdf3, Zfp512, Trp53i11, P3h4, Susd6, Ubxn6, Gsx1, Otud4, Parp16, Mif4gd, Ap1m1, Tmub2, Plcxd1, Ppp1r3b, Prdx1, Sox9, Zscan2, Mtch2, Fundc1, Klf15, Tmem60, Cnot9, P4ha3, Carmil3,
Zfp764l1, Ttc21a, Idh1, Rnf39, Fam181b, Pnma2, Krt19, Zbtb39, Zfp365, Eef1d, Itga11, Ptch2, Pm20d1, Retsat, Arl1, Hsf2bp, Mfap4, Zcchc7, Camk2n2, Xpot, Cthrc1, Pip5kl1, Pthlh, Mocs2, Cfap20,
Sgms2, Rasgef1c, Rps27a, Chadl, Bud31, Uqcr11, Tmcc3, Fn3k, Sanbr, Endov, Tmem229a, Zfp3, Zcchc18, Ddit4l, Atg5, Tcp11, Nipa2, Asb15, Amdhd2, Pkd2l2, Lrpap1, Pdcd6, Hoxb9, Snip1, Ugt8a,
Usp19, Nxnl2, Nkx1-1, Ubn2, Rpap1, Spire2, Rgs19, Mbtps1, Ctcf, Fbxl19, Ube2g2, Yod1, Pbld1, Lyrm2, Cdc7, Lrrc46, Marchf6, Fkbp5, Acbd3, Irak1bp1, Gsdma, Bcor, Ap3m2, Actb, Opn1sw,
Mbip, Furin, Rspo1, Gpam, Jarid2, Armcx3, Sqor, Sbno1, Sdr16c6, Strada, Zfp84, Mff, Zfp641, Dock6, Man2c1, Lig1, Arhgef15, Sh3glb1, Cdc5l, Grb10, Plekhm1, Kras, Rbpj, Prpf40a, Neu1,
Abhd8, Ap1m2, Epha10, Eapp, Zfp57, Tmub1, Them6, Dlec1, Lss, Gid8, Npepps, Rrs1, Sez6l, Zfp407, Ppic, Hps1, H2-Q6, Mast4, Tle4, Arhgap22, Shox2, Klhl42, Crb2, Itga6, Gpr137c,
Rffl, Stard6, Zfp592, Ankrd24, Slc38a12, Samd13, Ube2o, Zbtb1, Amph, Odad4, Tsen34, Tspan12, Gm14401, Gli3, Ahctf1, Ndufa7, Rrp8, Gpr180, Asf1a, Traip, Hoxd3, Ckap5, Cdk6, Lin28b, Islr2,
Syt14, Rasgef1a, Shmt1, Rps6ka1, Zfp114, Elovl7, Shroom3, Kcnj2, Emb, Nol3, Kdelr1, Gch1, Rcn2, Dnmt3b, Naf1, Wrnip1, Phb2, Poll, Ubb, Nuf2, Msx1, Nme2, Kdm5b, Slc25a30, Fam234b,
Syf2, Igfbp2, Suz12, Trim50, Mtnd4, Nudc, Tnrc18, Purb, Sumf2, Kifc1, Get1, Sema6a, Dusp14, Cited2, Tmem205, Ypel2, Alkbh7, Vmn2r19, Trim35, Atp2b3, 5730507C01Rik, Dmap1, Rraga, Map3k21, Clip2,
Dnph1, Pja2, St8sia1, Crtc3, Zfp687, Ift140, Smarcd1, Grk5, D930020B18Rik, Trim6, Rflnb, Hrob, Cln8, B3galnt1, Hmx3, Cacna1i, Chst3, Abhd17b, Gemin2, Cilk1, Elmod1, Cd2bp2, Hsd17b8, Ripk1, Cblb,
Tollip, Slc35g1, Rxrb, Zfp810, Ptpn11, Vta1, Tfg, Tpm3, Ptch1, Paqr8, Neil3, Polr1b, St6galnac4, Fam117b, Sema7a, Edil3, Plekhh2, Pear1, Robo2, Vps25, Taok3, Zfp777, Ptbp3, Otop1, Slc25a1,
Khdc4, Cmtm7, Pafah1b2, Rnft1, Hilpda, Sil1, Gins4, Mcidas, Kri1, Eid2b, Obscn, Isca1, Cox5a, Rnf144a, Inava, Cables1, Tmem222, Nfib, Actn4, E2f4, 1810062G17Rik, E2f1, Spsb2, Incenp, Lsm14b,
Lipg, Zfp113, Rab14, Slc30a1, Chst10, Miga2, Trpc5, Mindy2, Mybl2, Gm2956, Gramd1a, Tmem154, Mlxipl, Atp2b2, Vps52, Ccdc162, Prpf6, Iqcb1, Cela2a, Fbxl15, Trim11, Sp1, 1500011B03Rik, Nipsnap3b, Ss18l1,
Slc35f3, Tenm4, Ing1, Mageh1, Atg4b, Hoxc12, Akap10, Zfp110, Hdac11, Cisd3, Tmem132d, Arap3, Atxn2l, Pkn1, Crhr2, Actl6b, Slc24a3, Sema4c, Mitf, Pycr1, Ndufa5, Insm1, Garem1, Gak, Fam219b,
Cmtm6, Suclg2, Axin1, Stk3, Fbxw2, Ntrk1, St6galnac6, Rftn1, Fndc10, Mfap1a, Snai1, Cldn6, Tppp, Vdac1, Mad2l1, Adgra3, Nrtn, Las1l, Cdk20, Med24, Klhl14, Itgbl1, Camkmt, Psmb6, Mpp7,
Alpk3, Psenen, Zfp316, Tcp1, Rufy4, Nanos1, Acaa2, Foxj3, Prr23a2, Ptpn5, Zfp335, Nars1, Neil2, Aggf1, Slc6a2, Lgr6, Nck2, Myzap, Tmem123, Syce2, Uchl1, Abcg2, Pnmt, Ormdl2, Sec11c,
Bspry, Gtpbp3, Rpl13a, Spic, Tcf3, Serhl, Kifc2, Abhd16a, Nap1l1, Dapk3, Fbn2, Atp5mj, Tmco6, Tdp1, Mul1, Ythdf1, Vsnl1, Vps45, Gadd45g, Sox21, Ptpn21, Lhx8, Vbp1, Tph2, Lmtk2,
Acot8, Cpz, Fcgr3, Rnf13, Rab5if, Prkd1, Mboat7, Ifitm1, Cda, Mettl9, Rhob, Nupr2, Gabra1, Rab37, Six5, Adgrg2, Afg3l1, Myadm, Nbeal1, Gnai3, Cacfd1, Slc15a1, Bloc1s3, Syk, Col1a1,
Ptges2, Dusp5, Il10rb, Trim36, Cadm1, Igf2bp3, Dnaaf5, Cdk14, Lpar3, Ddah1, Ibtk, Adad1, Rab1a, Bcan, Cdhr4, Timp4, Mbnl3, Ptges3l, Mpdu1, Mien1, Abtb1, Pggt1b, Fanca, Agap3, Aldh7a1,
Plppr1, Tent4a, Ap3b1, Luzp1, Foxj1, Cbfa2t3, Alkbh4, Myo1c, Col14a1, Rcbtb2, Sox18, Mpg, Brca2, Kdm6b, Sdc1, Pot1b, Chsy1, Ralgps2, Fastkd5, Pgm1, Tnip1, Spag7, Ppfia2, Mrpl13, Golt1b,
Herc3, Arl2bp, Fyn, Usp16, Trir, Top6bl, Scg5, Zkscan17, Adipor1, Phf23, Amacr, Nphs1, Aph1c, Dop1b, Zmynd8, Plac8, Faap20, Rhog, Mpzl2, Alkal2, Nudt18, Bphl, Fam171b, Ncapd2, Lrrc8a,
Cnot6l, Ptpn23, Mafa, Pcdhgb1, Gps1, Fat1, 4930469K13Rik, Fbxl17, Atg10, Slc36a1, Pigk, Mrpl19, Nr5a2, Borcs5, Tfap2b, Ppp4r3b, Itm2c, Gm20431, Itpkc, Vwa2, Syngr4, Mon2, Lias, Dhx30, Ash1l,
Arhgef1, Cpeb3, Mapre2, Sh3tc2, Trps1, Jph4, Smpdl3a, Atf2, Prkaa2, Nkiras2, Cbfb, Calhm6, Optn, Wnt10a, Ap3d1, Rb1cc1, Cys1, B3gat2, Tpr, Duoxa1, Golga1, Ccdc92b, Immt, Cox7a2, Hhipl1,
U2surp, Slc43a3, Tex10, Il17d, Slc6a4, Fam228b, Cyb5a, Eea1, Vgll4, Dok7, Chpf, Brpf1, Mmp14, Gm17349, Arid3c, Art5, Bnc2, H2bc9, Card10, Casz1, Bach1, Rlf, Caskin2, Col2a1, Appl2,
Ttc39c, Fbln5, Bach2, Ttll9, Fbxo5, Zhx1, Ints7, Anpep, Cdh1, Rmnd5b, Ptger4, Jpt2, Prdm12, Stag2, Tuft1, Apbb1, Plekha7, Yy2, Mid1ip1, St8sia3, Snrpc, Nxf2, Rfc4, Ptpn9, Syt12,
Cirsr, Timcc, Ube2d1, Zfp943, Abcc9, Wbp11, Susd3, Gm20481, Natd1, Zcchc8, Wdfy1, Ints8, Atp11b, C1d, Crb3, Usp39, A730061H03Rik, Htr7, Cyfip1, Gpnmb, Mlx, Mpc2, Dgke, Zswim9, Zfp263,
Slain1, Cops7a, Zfp358, Rcan3, Sohlh2, Lypla2, Gabra4, Ip6k2, Trp73, Zfp513, Clk4, Rpl34, Cfap46, Pdss2, Kctd15, Dchs1, Ltbr, 2200002D01Rik, Wdr7, Sox12, Trim13, Hoxa10, Cyp26a1, Cdh20, Cfap58,
Trim14, Stox2, Pax9, Ell2, Lhfpl6, Svbp, Lactb2, Kiaa1522, Nuak2, Fam241b, H2bc14, Zc2hc1a, Lrrc3, H3c2, Schip1, Bmp2, Ppp1r15a, Ubiad1, Ddx39a, AK157302, B3galt4, Rmi1, Ddx19a, Gspt1, Rorb,
Slc32a1, Birc2, Vkorc1l1, 9130230L23Rik, Grin2b, Smg8, Sys1, Pstk, Fbxl2, Heatr5b, Scube1, Zfp747l1, Chst8, Mycn, Xpr1, Asf1b, Nmu, Il15, Ms4a4d, Arvcf, Plch1, Wdr13, Ascc1, Troap, Tbr1,
Mknk1, Cacna2d3, Man1c1, Zfp786, Kansl1l, Lyrm7, Coch, Mpz, Ap3m1, Fam234a, Nek7, Klhdc8a, Wdr11, Wac, Asic1, Strap, Pygm, Tunar, Gtf2ird1, Tpd52l2, Hnrnph3, Pag1, Nhp2, Erlin2, Rps28,
Scn8a, Spmip6, Tecr, Lgr5, Mrpl55, Fam131a, Sgsm1, Sac3d1, Gpr12, Bmp1, Ankrd6, Egfem1, Map7d1, Ttc14, Hs2st1, Cox8a, Ift57, Ndufa6, Gprc5c, Mpp3, Trmt2b, Rbfa, Rnf135, Lgi4, Tbx1,
Rad23a, Dipk1b, Ankrd28, Pcdh8, Trpm4, Adgrl2, Nxt2, Nob1, Gbx2, C1ql2, Stk38, Glra1, Mkks, Mns1, Arhgap10, Casp6, Mcf2l, Clec2l, Dleu7, Lgmn, Pgghg, Msrb3, Gpbp1, Farsb, Ascc2,
Atp6v1d, Gstcd, Rps13, Rsl24d1, Fau, Ikzf2, G2e3, Dlg1, Hcfc1r1, Clpb, Rad1, Atp7a, Cstf3, Tbc1d2, Bscl2, Mndal, Gm28308, Smagp, Zfp148, Nup210, Lmbrd2, Trmt11, Ldah, AU041133, Lck,
Spc25, Hexb, Nkx2-2, Rbmxl2, Cchcr1, Mcts1, Tle1, Kbtbd3, Sv2a, Aamp, Pacsin1, Dpm2, Thap12, Nusap1, Tmem179b, Gng10, Pus7l, Cnih4, Hjurp, Sfrp4, Dnai7, Zfp697, Herc4, Sh2b2, Hoga1,
Pcdh15, Pak5, Bik, Abca15, Prr3, Esd, Hspa1b, Fbl, Nkx2-9, Clpp, Rhbdf1, Rfc2, Cyld, Nudcd2, Tyw1, Dgkk, Poln, Anxa6, Trim2, Ighg1, H1f10, Sycp2, Tuba3a, Tatdn2, Lancl2,
Llph, Rassf5, Tbc1d9b, Tomm34, Efemp1, Foxl2, Ubxn11, Btbd18, Tusc1, Lmo7, Upf2, Grid1, Fat4, Cdc20b, Zfp236, Vps28, Tfam, Tmtc2, Kmt2b, Bbip1, Rnase4, Ccdc78, Tctn1, Bag3, Gpr45,
Kat14, Dnajc27, Nedd8, Nrp1, Prrt4, Tbl1xr1, Ccrl2, Fastkd3, Auh, Ptma, Tatdn3, Sox7, Avl9, Plekhg4, Insyn1, Stxbp4, Bcl9l, Galnt17, Or6s1, Zkscan14, Ramacl, Kif1b, Prpsap2, Prr7, Rpl15,
Pcmt1, Lurap1, Tasor, Hnrnpa1, Nxt1, Uspl1, Zfp36l2, Zfp467, Ankrd55, Sidt2, Prcp, Selenos, Cttn, Pkdrej, Pls3, Bend7, Dido1, Gmip, Paqr9, Atpaf1, Rfx2, Lrp10, Tal2, Anapc10, Tra2b,
Nnt, Necap1, Rpl38, Ankrd37, Zmiz1, Nr4a2, Cd53, Six1, Actr3b, Mark1, Tenm3, Erg28, Zfat, Pax8, Akt2, Hccs, Fubp1, Tep1, Cacna1a, Tmem169, Trmt112, Pals2, H2bc3, Grpel1, Qrsl1
